Organism: Homo sapiens
Source: DisGeNET, all sources
Class: Disease or Syndrome

Score 0.1 to 0.3 (7):
- ACO1 (aconitase 1)
- CLU (clusterin)
- MMP7 (matrix metallopeptidase 7)
- PDGFA (platelet derived growth factor subunit A)
- PDGFB (platelet derived growth factor subunit B)
- PDGFRA (platelet derived growth factor receptor alpha)
- PDGFRB (platelet derived growth factor receptor beta)

Score below 0.1, mostly text-mined (57):
- TGFB1 (transforming growth factor beta 1)
- AGT (angiotensinogen)
- IL6 (interleukin 6)
- CD28 (CD28 molecule)
- EGF (epidermal growth factor)
- F2R (coagulation factor II thrombin receptor)
- F3 (coagulation factor III, tissue factor)
- GZMB (granzyme B)
- IFNG (interferon gamma)
- AGTR2 (angiotensin II receptor type 2)
- ANGPT2 (angiopoietin 2)
- VPS51 (VPS51 subunit of GARP complex)
- CAT (catalase)
- CD14 (CD14 molecule)
- CD40LG (CD40 ligand)
- CDKN1B (cyclin dependent kinase inhibitor 1B)
- CDKN2A (cyclin dependent kinase inhibitor 2A)
- CDKN3 (cyclin dependent kinase inhibitor 3)
- CRP (C-reactive protein)
- CCN2 (cellular communication network factor 2)
- EGFR (epidermal growth factor receptor)
- MARK2 (microtubule affinity regulating kinase 2)
- FGFR2 (fibroblast growth factor receptor 2)
- FN1 (fibronectin 1)
- GPX1 (glutathione peroxidase 1)
- HGF (hepatocyte growth factor)
- CXCL8 (C-X-C motif chemokine ligand 8)
- IL10 (interleukin 10)
- ITGAE (integrin subunit alpha E)
- LCN2 (lipocalin 2)
- NR3C2 (nuclear receptor subfamily 3 group C member 2)
- MTHFR (methylenetetrahydrofolate reductase)
- SERPINE1 (serpin family E member 1)
- CXCL12 (C-X-C motif chemokine ligand 12)
- SMN1 (survival of motor neuron 1, telomeric)
- SMN2 (survival of motor neuron 2, centromeric)
- TNF (tumor necrosis factor)
- UBE2V1 (ubiquitin conjugating enzyme E2 V1)
- VEGFA (vascular endothelial growth factor A)
- VIM (vimentin)
- ADAM19 (ADAM metallopeptidase domain 19)
- NR1I2 (nuclear receptor subfamily 1 group I member 2)
- CIB1 (calcium and integrin binding 1)
- GNLY (granulysin)
- KLRK1 (killer cell lectin like receptor K1)
- MMRN1 (multimerin 1)
- FOXP3 (forkhead box P3)
- WDR11 (WD repeat domain 11)
- PELI2 (pellino E3 ubiquitin protein ligase family member 2)
- SHROOM3 (shroom family member 3)
- SLC52A2 (solute carrier family 52 member 2)
- NT5C1A (5'-nucleotidase, cytosolic IA)
- HAVCR2 (hepatitis A virus cellular receptor 2)
- PWAR1 (Prader Willi/Angelman region RNA 1)
- ARL13B (ARF like GTPase 13B)
- KLRC4-KLRK1 (KLRC4-KLRK1 readthrough)
- H3P10 (H3 histone pseudogene 10)

Disease: Chronic rejection of renal transplant
UMLS: C0403592
